PARP/PI3K-IN-1
Homo sapiens, Probes & Drugs

Targets (6):
- PARP2 (poly(ADP-ribose) polymerase 2): biochemical pActivity 8.44
- PIK3CA (phosphatidylinositol-4,5-bisphosphate 3-kinase catalytic subunit alpha): biochemical pActivity 7.48
- PIK3CD (phosphatidylinositol-4,5-bisphosphate 3-kinase catalytic subunit delta): biochemical pActivity 8.13
- PIK3CB (phosphatidylinositol-4,5-bisphosphate 3-kinase catalytic subunit beta): biochemical pActivity 6.54
- PIK3CG (phosphatidylinositol-4,5-bisphosphate 3-kinase catalytic subunit gamma): biochemical pActivity 6.08
- PARP1 (poly(ADP-ribose) polymerase 1): biochemical pActivity 8.26
